Organism: Homo sapiens
Source: miEAA, NPInter mature

microRNAs (1):
hsa-miR-106a-3p

microRNA set: RP11-20I20.4
